# Lymphoma SR BTO:0003585 P001750

Organism: Homo sapiens
Source: Enrichr library ProteomicsDB 2020
Set type: proteins with high abundance in a cell line or tissue by mass spectrometry
Resource: https://www.proteomicsdb.org/

Genes (265):
RAD23B, KRT2, STAT3, STIP1, LYST, CLNS1A, TRIM59, MX1, MRPL44, DDX6, GDI2, NTMT1, FCER1G, TRERF1, PHF21A, GALM, CASZ1, ENO2, POLI, IRF5, BASP1, SHMT2, RRM2, UAP1, PPM1G,
VPS16, YWHAE, ITGB8, TTC12, ARNT, HSP90AB2P, TMEM165, TUBB6, DEGS1, VPS35, YIF1A, CDC37, CCT6A, RNPEP, DTL, PPA1, KBTBD11, KDM5A, MCM5, BUD13, GPI, BSG, ACBD3, GALNT10, MCM7,
IVNS1ABP, ETF1, KIF2C, ZBTB2, PTBP1, TPI1, RGL2, HSP90AB1, MAPK1IP1L, STAT1, LAP3, CAPN1, PLP2, LMTK2, GLUD1, ACSL4, PRF1, CHN1, TRIP13, TIMP1, YEATS2, NLRX1, TPK1, EEF2, SLC35A1,
HSP90B1, ARB2A, PYGL, LCP1, UPP1, ADD2, UTS2, ARHGAP39, FKBP4, MAN2C1, FERMT3, PSME2, SNX14, SLFN11, PKM, BZW2, CCDC102A, PARP1, ANXA3, PLXNA2, NRCAM, POU2F1, TUBA4A, DYNC1I1, MAT2A,
SFPQ, TXLNA, ATIC, BARD1, KCTD14, UCK2, H6PD, CYP4F22, PNP, SREBF2, TARS1, TUFM, TLE3, ALDOA, ATL3, PPP2R2A, NSFL1C, SRPK2, YWHAG, UBQLN4, IFNGR1, FBXO11, TNPO3, PITPNM1, CPNE8,
HSPA9, SEC23A, STARD13, PROM2, NRP2, ANXA6, HGFAC, TYMS, YWHAH, PPP2R1A, CANX, PISD, HSPD1, CLIC1, VDAC1, TNS3, CMTM7, TXNDC15, CALR, PTPRE, PLOD2, NAP1L1, FXR1, CBFA2T2, MCM6,
EVI5, UHRF2, GTF2IRD1, TPCN1, ENO1, MAP3K2, ANKRD22, PGK2, RNF5, DNAJA1, SUPT6H, PIK3C2G, HMGB2, SENP6, SERPINA1, HAPLN1, USP40, TBX3, MCMBP, NPEPPS, TRMT5, TTC17, ATP10D, DDX19A, COPG1,
OGFR, FSCN1, TTC21B, PCNA, PDE12, THAP2, TNPO1, NDEL1, ESYT2, HSP90AA1, CHD7, RAB40C, PTAR1, CNDP2, PAICS, UBQLN2, MANSC1, DMD, REST, FUBP1, EIF4H, NEK6, TFRC, LATS1, EPC1,
CD99, NAMPT, BCOR, RGS14, MCM3, DDX17, ARHGDIA, KRT10, ACTBL2, MB21D2, TNRC18, GALNT2, STMN1, CDK1, ATXN10, IKBIP, TNRC6C, CCNH, KHSRP, SETD2, PLIN3, HSPA8, NAP1L4, KPNB1, MCTP2,
TAP1, SRCAP, CSDE1, CSPP1, RAB27A, ANP32E, KATNAL2, TRAP1, CASP4, PHF12, PTPRCAP, LDHA, AHDC1, TUBB3, LARP6, KDSR, WDR1, TTC31, ERO1A, COQ6, ADAT1, CARS1, TUBB, KLHDC2, TUBB4B,
CDV3, IL1RAP, NACA, LETMD1, MBNL1, KDM6A, FAAP100, PFKFB3, POP1, PDIA6, SIK2, RRM1, UHRF1, MLKL, PGK1
